cyclin-dependent protein serine/threonine kinase regulator activity
Homo sapiens, Harmonizome dataset GO Molecular Function Annotations

Modulates the activity of a cyclin-dependent protein serine/threonine kinase, enzymes of the protein kinase family that are regulated through association with cyclins and other proteins. (Gene Ontology, GO_0016538)

Link: http://amigo.geneontology.org/amigo/term/GO:0016538
Set type: molecular function
Association: gene-molecular function associations from curated gene annotations
Measurement: association by literature curation

Genes (20):
- CASP3 (caspase 3)
- CCND1 (cyclin D1)
- CCNE1 (cyclin E1)
- CCNE2 (cyclin E2)
- CCNH (cyclin H)
- CCNY (cyclin Y)
- CDK4 (cyclin dependent kinase 4)
- CDKN1A (cyclin dependent kinase inhibitor 1A)
- CDKN1B (cyclin dependent kinase inhibitor 1B)
- CDKN1C (cyclin dependent kinase inhibitor 1C)
- CDKN2A (cyclin dependent kinase inhibitor 2A)
- CDKN2B (cyclin dependent kinase inhibitor 2B)
- CDKN2C (cyclin dependent kinase inhibitor 2C)
- CDKN2D (cyclin dependent kinase inhibitor 2D)
- CKS1B (CDC28 protein kinase regulatory subunit 1B)
- CKS2 (CDC28 protein kinase regulatory subunit 2)
- HEXIM1 (HEXIM P-TEFb complex subunit 1)
- HEXIM2 (HEXIM P-TEFb complex subunit 2)
- INCA1 (inhibitor of CDK, cyclin A1 interacting protein 1)
- KAT2B (lysine acetyltransferase 2B)
